Set: PMC10148153-mmc1.xlsx-JIMT1 Trap Vs Wt UP BioRep 2-Unnamed 22
Species: Homo sapiens
Database: Enrichr library Rummagene signatures
Study: PMC10148153
Set type: gene sets mined from supplementary tables of open-access papers
Resource: https://rummagene.com/

Labelled up (153):
CSNK1A1 CDA SNAP23 DCTPP1 CDCP1 EFHD1 CMBL EIF2B2 UGDH FAM168A ALB MT1X KRT78 ITGA3 KIF3A PPP5C ERBB2 BCAR1 FN3KRP DBNL TTLL12 SLC35E1 CD44 USE1 IK
NEDD9 FGD6 SLC7A5 TEX264 HAT1 JPH2 ATP6AP2 SACK1B ACAD9 RAD50 GAB1 PTK2B KRT1 MAT2A KIF15 CAV2 CAV1 MIF FLOT2 PRSS3P2 RTF1 ATXN10 DDHD2 SLC25A4 ERCC2
GBF1 ISOC2 TP53RK SRC MAD2L1 NUP54 NEBL RRP1 PDCL CWF19L1 GPRC5A MAP4K3 GNAO1 WDR11 MSTO1 PYGM B2M PEX3 LPCAT1 PRPS2 UBE3A TXNDC12 WDR77 ATP2B4 SCFD1
RASA2 ATAD3C UBE2A KRT80 ARFGAP3 NME7 APRT EPHA2 ORMDL1 ARHGEF7 MPZL1 TENM2 TASOR2 TCEAL3 TMCC3 KPNA2 BCAR3 ARHGAP12 WIPI2 S100A11 MT2A ZC3HAV1L MYO9B TMEM43 TMEM186
AIP EGFR DGAT1 METTL2A PA2G4 GGA3 PRSS2 MID1IP1 CPEB4 METTL2B ACADVL TBC1D9B ACAD8 PCDH1 RPL18 MPP1 PRSS3 TMLHE ATAD3A KPNA4 SLC39A10 DNAJB2 ASH2L TNS3 PLCG2
PFN2 PIGS TSC2 PDHB AFAP1L2 PEX1 LDAF1 CCDC6 SACK1G RUFY2 SLC38A10 RCN1 ATAD3B PRSS1 KRT13 GPT2 GSN TCEAL5 ZDHHC5 RPS29 RBM19 VMA22 GALE SERBP1 SERGEF
POLR2A CISD1 ACSF2
